# alacrima, achalasia, and impaired intellectual development syndrome

Organism: Mus musculus
Source: Alliance of Genome Resources disease annotations
Evidence codes: IEA electronic annotation; TAS traceable author statement

A congenital disorder of glycosylation characterized by onset in infancy of alacrima, achalasia, and impaired intellectual development without adrenal insufficiency that has material basis in homozygous or compound heterozygous mutation in the GMPPA gene on chromosome 2q35.

Associated genes (1):
- Gmppa (GDP-mannose pyrophosphorylase A): implicated via orthology, IEA based on GMPPA (Hsa) | implicated, TAS (Gmppa<tm1d(EUCOMM)Wtsi>) PMID:33755596

Identifier: DOID:0112321
Synonyms: AAMR; ALACRIMA, ACHALASIA, AND INTELLECTUAL DISABILITY SYNDROME; alacrima, achalasia, and mental retardation syndrome; GMPPA-RELATED CONDITION
Parent terms: is a autosomal recessive disease; is a intellectual disability; is a syndrome; is a congenital disorder of glycosylation; is a Alacrima; is a Familial Esophageal Achalasia; is a Congenital Alacrima
